Foot-and-mouth disease virus SAT 2: curated Gene Ontology annotations
Source: UniProt-GOA
Evidence codes: EXP inferred from experiment; ISS sequence or structural similarity

host cell cytoplasm (cellular component, GO:0030430)
- Q9Q2N9 (Genome polyprotein): located in, ISS

host cell endoplasmic reticulum membrane (cellular component, GO:0044167)
- Q9Q2N9: located in, ISS

host cell nucleus (cellular component, GO:0042025)
- Q9Q2N9: located in, ISS

ribonucleoside triphosphate phosphatase activity (molecular function, GO:0017111)
- Q9Q2N9: enables, EXP PMID:35793627
